# spermatogenic failure 63

Organism: Homo sapiens
Source: Rat Genome Database disease ontology annotations
Evidence codes: IAGP association of genotype and phenotype

A spermatogenic failure characterized by male infertility due to severe oligozoospermia with markedly reduced progressive sperm motility that has material basis in homozygous or compound heterozygous mutation in the RPL10L gene on chromosome 14q21.2.

Genes annotated directly (1):
- RPL10L (ribosomal protein L10 like): IAGP from OMIM

Identifier: DOID:0112356
Synonyms: SPGF63
Parent terms: is a autosomal recessive disease; is a spermatogenic failure
